MYBL1 (MYB proto-oncogene like 1)
Homo sapiens, ChEA3 tissue library, retina

Content: genes co-expressed with the factor in samples of this tissue

Co-expressed genes (300):
TMPO LMNB1 APAF1 MARCKS LRRCC1 HP1BP3 CCDC34 MMP16 GAS2L3 HECTD2 SMC4 CEP170 HMGB1 KLRA1P MAP3K7 HNRNPR NAP1L1 CCDC14 CCAR1 PHTF1 GPR161 CPAP UHRF2 PLK4 SYNCRIP
MOB1B SFPQ E2F8 SCN3A FAR1 ARHGAP19 KIF15 DPY19L2P1 ZC2HC1A GOPC CCDC39 HNRNPH1 FAM76B DPY19L2 ZFC3H1 TSN C4orf46 HNRNPDL TTC14 ARHGAP21 SMARCAD1 TIA1 FBXO5 ZNF367 EXOSC8
SEPHS1 RGS17 BCHE SREK1 ARL6IP6 EZH2 SESTD1 YWHAQ PGAP1 ZNF117 SH3GLB1 CDC7 EXTL2 AP3M1 PANX1 ZRANB2 NAA16 MAP4K4 LBR NKTR HNRNPU RP11-488L18.4 RBPJ SRSF11 XRCC5
NSD3 PBRM1 LGR4 NSD2 NEMP1 CREB1 CREBZF SPIN1 CGGBP1 EDRF1 TRIM71 CDCA7 FCHO2 CPSF6 PTMA RBM17 SMC5 CNOT6 RAD51AP1 HDAC2 VASH2 CAMK4 CIBAR1 BEND7 HMGB2
CEP78 ZNF300 CASP6 HNRNPA0 U2SURP TENM3 DCAF16 TMEM218 PHF20L1 MED23 C8orf44 ANAPC4 EPHA5 PCDHB12 GLI3 MYB TRIM45 PAX6 RTN4 HNRNPA3 PPWD1 POU3F2 ANKRD50 ZC3H12C ARGLU1
C14orf39 TMEM181 CEP290 PDS5A GLYATL1P2 NHLRC3 NFYB SRSF10 PNISR TFDP2 TOPBP1 SIRT1 ARHGEF26 NUCKS1 ZNF311 PDE7A GALNT7 CCDC88A KLF12 CKAP2 TMEM131L FAM13B UBA6 HNRNPK ZNF84
PRDM10 SNAPC3 SPAST TIAL1 PCDHB18P PKD2 RPAP3 NEK3 NWD2 FUBP1 CALM2 ZC3H13 MSANTD2 ZSWIM6 SP3 STAG1 PURG LHX9 WASF1 CDK1 PLXNC1 SLF2 EIF4G2 SET CCP110
MAPK8 NAALAD2 TRIM24 DMTF1 SUPT20H PDS5B C2CD5 CHML SEMA5A MTF2 SOX2 RASA1 HAUS3 USP13 SKA3 FAM107B SUV39H2 ZNF697 CBX5 SENP7 HNRNPD ADAMTS6 SPIN4 SORCS1 DAPK1
MIS18BP1 ZNF887P NASP FUT9 DHX15 RP11-551L14.8 SRSF3 AADAT AGFG1 FNBP1L TMTC2 PCDHB15 H3-3A NEURL1B GPR135 SF3B1 NCAPG PTF1A ZNF704 YWHAZ UBXN7 TCERG1 LRP6 RC3H2 PAN3
MYEF2 DHX9 ZNF718 C5 STMN1 RP11-142C4.4 LRRC40 PRP4K PAK2 DYNC1I2 YTHDC2 MSANTD3-TMEFF1 EED SNX16 MAT2A KLHL42 EXOC1 SLC10A7 RP11-248C1.3 ZC3H11A LGR5 ERV3-1 RFC4 SRSF7 ZNF738
PANK3 CCND1 GSK3B FBXO30 MIR1915HG RAD21 CCNT2 AP1AR PLEKHA1 PHIP MEX3B EIF3EP1 CCDC112 NFYA ERI2 MAGI1 CCDC50 SLF1 CCDC18 E2F5 ANKRD10 CENPU FBXO43 CBX3 MASP2
TOP2A CAVIN4 DCUN1D4 CNTRL PGBD1 KIAA0408 SKIC3 PCDHB10 RBBP4 IFT80 PCGF3 PGM2L1 ZIC5 SLC25A36 KCTD3 DCLRE1B SLC4A8 HNRNPA2B1 UBR5 CHD4 USP1 CCDC152 CCNYL1 PTPRQ TRA2A
